Gene list: PDCD1
Species: Homo sapiens
Database: Enrichr library BioPlex 2017
Set type: proteins that physically interact with the named protein or belong to its complex
Resource: http://bioplex.hms.harvard.edu/

Genes (48):
- DENND6A (DENN domain containing 6A)
- TMEM223 (transmembrane protein 223)
- HEATR6 (HEAT repeat containing 6)
- DCP2 (decapping mRNA 2)
- SFXN3 (sideroflexin 3)
- SLC25A16 (solute carrier family 25 member 16)
- DAD1 (defender against cell death 1)
- MCU (mitochondrial calcium uniporter)
- ABHD18 (abhydrolase domain containing 18)
- RTL8C (retrotransposon Gag like 8C)
- SPPL3 (signal peptide peptidase like 3)
- ACP2 (acid phosphatase 2, lysosomal)
- RTEL1 (regulator of telomere elongation helicase 1)
- CHPT1 (choline phosphotransferase 1)
- RPTOR (regulatory associated protein of MTOR complex 1)
- GK (glycerol kinase)
- DAGLB (diacylglycerol lipase beta)
- PTPN9 (protein tyrosine phosphatase non-receptor type 9)
- ARL5B (ARF like GTPase 5B)
- NAV1 (neuron navigator 1)
- INTS4 (integrator complex subunit 4)
- TMEM126B (transmembrane protein 126B)
- PTPN11 (protein tyrosine phosphatase non-receptor type 11)
- SLC26A6 (solute carrier family 26 member 6)
- TMEM184B (transmembrane protein 184B)
- SLC25A28 (solute carrier family 25 member 28)
- PNPLA6 (patatin like domain 6, lysophospholipase)
- SLC25A46 (solute carrier family 25 member 46)
- ARF6 (ARF GTPase 6)
- POP5 (POP5 ribonuclease P/MRP subunit)
- SMDT1 (single-pass membrane protein with aspartate rich tail 1)
- BMPR1A (bone morphogenetic protein receptor type 1A)
- NOCT (nocturnin)
- XPR1 (xenotropic and polytropic retrovirus receptor 1)
- SLC25A15 (solute carrier family 25 member 15)
- INTS7 (integrator complex subunit 7)
- GALNT11 (polypeptide N-acetylgalactosaminyltransferase 11)
- TUBGCP4 (tubulin gamma complex component 4)
- RHBDF2 (rhomboid 5 homolog 2)
- XPO7 (exportin 7)
- WDFY3 (WD repeat and FYVE domain containing 3)
- LGR4 (leucine rich repeat containing G protein-coupled receptor 4)
- SLC25A6 (solute carrier family 25 member 6)
- SH3BP4 (SH3 domain binding protein 4)
- SLC25A23 (solute carrier family 25 member 23)
- ARFGEF2 (ARF guanine nucleotide exchange factor 2)
- FAM3C (FAM3 metabolism regulating signaling molecule C)
- RAB5IF (RAB5 interacting factor)
